# Muscular Dystrophy

Organism: Homo sapiens
Source: Enrichr library DisGeNET
Set type: genes associated with a disease
Resource: https://www.disgenet.org

Genes (202):
ENO1, CNBP, RAG2, MYOF, EMD, BEST1, BUB1, COL4A1, SMAD3, TRAF3, MAP2K6, COL6A3, LTBP4, B4GALNT2, FSHMD1A, RAG1, CMD1B, TIMP1, LIMS2, ZMPSTE24, PRIMA1, SYNE1, NR0B1, POMT2, SIL1,
MIR486-1, XG, RIMS2, MGAM, MSTN, DTNA, KITLG, MPZ, DYSF, SOD1, GCY, POPDC1, DMD, DPM2, CTHRC1, SI, TCAP, LMNB1, MIR21, CBLL2, TRIP13, PPIF, ANO5, B4GAT1, BGN,
FKTN, DUX4, ANPEP, COL6A2, ANO10, MB, IL2RB, PARP1, MIR30C1, SSPN, LAMA2, DECR1, F9, CCN2, ITPR1, CEP57, CAV3, ITGA7, NAT9, FKRP, MAFD2, COL22A1, RYR1, HNRNPA1, LARGE2,
GAA, AQP1, CAVIN1, ACHE, LMNA, TRIM32, IGF1, FMR1, DMPK, BANF1, PRKN, RXYLT1, TRPV2, AQP4, LIF, PIEZO2, MCOLN1, ANO6, MMP9, EFEMP2, PABPN1, TPH2, BAG3, HSPA8, POMGNT1,
GPNMB, MMD, BUB1B, MATR3, FST, DAG1, TERF1, HNRNPA2B1, PEG3, WNT7A, REN, SERPINE1, GH1, PITX2, STAT5A, PRG2, SMCHD1, MYOD1, SUN2, SYNE2, PLEC, B3GALNT2, FHL1, DPM1, SGCG,
CRYAB, SMAD4, MSC, DNMT3B, SGCB, APRT, DNAJB6, LCN2, MIR499A, SGCD, BRAF, POMT1, HDAC9, INPP5K, SPN, CELF1, DPM3, PSAT1, ORAI1, MIR208B, MMP10, COG3, TOR1AIP1, PHGDH, ANXA1,
MBL2, TRIP4, GMPPB, NF2, TNPO3, SUN1, LARGE1, TRAT1, BCHE, F8, MYOT, GJB1, CAPN3, B3GNT2, ABCA4, DLK1, SGCA, GOSR2, SMN1, IDH2, DES, ATP2A2, TMEM43, EGFLAM, ITPR3,
POMGNT2, FRG1, LRRC7, MIR30C2, HIVEP1, SHOX, NPC1, CRPPA, ANO1, BUB3, FLNC, UTRN, CHKB, MUL1, POMK, SELENON, PPID, GK, MICU1, ANXA2, TTN, HLA-E, DIO3, SGCE, HPGDS,
TRIM72, COL6A1
